Gene list: hyp7(WBbt:0004145)
Species: Caenorhabditis elegans
Database: WormEnrichr library Anatomic Associations WormBase 2018
Set type: genes associated with an anatomical structure

Genes (22):
- vang-1 (Vang-like protein)
- plx-1 (Sema domain-containing protein)
- smp-1 (Sema domain-containing protein;Semaphorin-1A)
- lin-36 (Protein lin-36)
- eps-8 (SAM domain-containing protein;SH3 domain-containing protein)
- let-765 (Protein strawberry notch homolog)
- cki-2 (Cyclin-dependent kinase inhibitor domain-containing protein)
- egl-17 (uncharacterized protein)
- eff-1 (Protein kinase domain-containing protein)
- sel-2 (Putative neurobeachin homolog)
- egl-18 (Putative transcription factor egl-18)
- eor-2 (EOR-2)
- lin-12 (lin-12/Notch intracellular domain)
- chw-1 (CHp/Wrch Rho-like protein homolog)
- daf-12 (Nuclear hormone receptor HR3;Nuclear hormone receptor family member daf-12)
- eor-1 (C2H2-type domain-containing protein;Zinc finger protein)
- sur-2 (Mediator of RNA polymerase II transcription subunit 23)
- ect-2 (Protein ECT2)
- ddb-1 (DNA damage-binding protein 1)
- vav-1 (Protein vav;Protein vav-1)
- alx-1 (Apoptosis-linked gene 2-interacting protein X 1)
- mab-5 (Homeobox protein mab-5)
